Organism: Homo sapiens
Source: Gene Ontology annotations
Aspect: biological process
Evidence codes: IEA electronic annotation; IGI genetic interaction; ISS sequence or structural similarity

Genes annotated directly (2):
- VASH1 (vasohibin 1): acts upstream of or within, IGI with UniProtKB:P97953 PMID:20133819; IGI with UniProtKB:Q00731 PMID:20133819
- FOXC1 (forkhead box C1): involved in, ISS; IEA

GO term: negative regulation of lymphangiogenesis
Any process that stops, prevents or reduces the frequency, rate or extent of lymphangiogenesis.
Identifier: GO:1901491
Synonyms: down regulation of lymph vessel formation; down regulation of lymphangiogenesis; down-regulation of lymph vessel formation; down-regulation of lymphangiogenesis; downregulation of lymph vessel formation; downregulation of lymphangiogenesis
Parent terms: is a negative regulation of developmental process; is a regulation of lymphangiogenesis
Regulates: negatively regulates lymphangiogenesis
